# premenstrual tension

Organism: Danio rerio
Source: Alliance of Genome Resources disease annotations
Evidence codes: IEA electronic annotation

A combination of distressing physical, psychologic, or behavioral changes that occur during the luteal phase of the menstrual cycle. Symptoms of PMS are diverse (such as pain, water-retention, anxiety, cravings, and depression) and they diminish markedly 2 or 3 days after the initiation of menses.

Associated genes (1):
- tph2 (tryptophan hydroxylase 2 (tryptophan 5-monooxygenase)): marker via orthology, IEA based on Tph2 (Rno)

Identifier: DOID:727
Synonyms: Premenstrual Syndrome; Premenstrual Tensions
Parent terms: is a female reproductive system disease; is a Menstruation Disturbances
